Organism: Drosophila melanogaster
Source: Gene Ontology annotations
Aspect: biological process
Evidence codes: IEA electronic annotation

Genes annotated directly (3):
- Ca-alpha1D (Ca[2+]-channel protein alpha[[1]] subunit D): involved in, IEA
- cac (cacophony): involved in, IEA
- rdgC (retinal degeneration C): involved in, IEA

Further genes annotated to more specific terms (216):
Ac78C, acj6, alka, Amt, ATP8B, brv1, brv2, Cam, CarT, CG42260, cry, Dscam1, Fic, Fkbp59, Fmr1, Gr10a, Gr21a, Gr22a, Gr22b, Gr22c, Gr22d, Gr22e, Gr22f, Gr23a, Gr28a,
Gr28b, Gr2a, Gr32a, Gr33a, Gr36a, Gr36b, Gr36c, Gr39a, Gr39b, Gr43a, Gr47a, Gr47b, Gr57a, Gr58a, Gr58b, Gr58c, Gr59a, Gr59b, Gr59c, Gr59d, Gr59e, Gr59f, Gr5a, Gr61a, Gr63a,
Gr64a, Gr64b, Gr64c, Gr64d, Gr64e, Gr64f, Gr66a, Gr68a, Gr77a, Gr85a, Gr89a, Gr8a, Gr92a, Gr93a, Gr93b, Gr93c, Gr93d, Gr9a, hmw, iav, inaC, inaD, Ir100a, Ir10a, Ir11a,
Ir20a, Ir21a, Ir25a, Ir31a, Ir40a, Ir41a, Ir47a, Ir48b, Ir48c, Ir51b, Ir52a, Ir52b, Ir52c, Ir52d, Ir54a, Ir56a, Ir56b, Ir56c, Ir56d, Ir60a, Ir60b, Ir60d, Ir60e, Ir62a, Ir64a,
Ir67a, Ir67b, Ir67c, Ir68a, Ir68b, Ir75a, Ir75b, Ir75c, Ir75d, Ir76a, Ir76b, Ir7a, Ir7b, Ir7c, Ir7d, Ir7e, Ir7f, Ir7g, Ir84a, Ir85a, Ir87a, Ir8a, Ir92a, Ir93a, Ir94a,
Ir94b, Ir94c, Ir94d, Ir94e, Ir94f, Ir94g, Ir94h, nan, Ncc69, nompC, norpA, Or10a, Or13a, Or19a, Or19b, Or1a, Or22a, Or22b, Or22c, Or23a, Or24a, Or2a, Or30a, Or33a, Or33b,
Or33c, Or35a, Or42a, Or42b, Or43a, Or43b, Or45a, Or45b, Or46a, Or47a, Or47b, Or49a, Or49b, Or56a, Or59a, Or59b, Or59c, Or63a, Or65a, Or65b, Or65c, Or67a, Or67b, Or67c, Or67d,
Or69a, Or71a, Or74a, Or7a, Or82a, Or83a, Or83c, Or85a, Or85b, Or85c, Or85d, Or85e, Or85f, Or88a, Or92a, Or94a, Or94b, Or98a, Or98b, Or9a, Orco, OtopLa, pain, Piezo, ppk,
ppk19, ppk26, ppk30, Rh50, rpk, Snmp1, stj, subdued, TkR99D, Tmc, Tmem63, trp, TrpA1, Trpgamma, trpl, wwk

GO term: detection of stimulus involved in sensory perception
The series of events involved in sensory perception in which a sensory stimulus is received and converted into a molecular signal.
Identifier: GO:0050906
Synonyms: sensory detection of stimulus; sensory perception, sensory transduction of stimulus; sensory perception, stimulus detection; sensory transduction
Parent terms: is a detection of stimulus; part of sensory perception
Child terms with annotated genes: detection of chemical stimulus involved in sensory perception (191); detection of temperature stimulus involved in sensory perception (12); detection of light stimulus involved in sensory perception (10); detection of mechanical stimulus involved in sensory perception (13); detection of humidity stimulus involved in sensory perception (1)
